peptide hormone processing
Mus musculus, Gene Ontology annotations

The generation of a mature peptide hormone by posttranslational processing of a prohormone.

Identifier: GO:0016486
Parent terms: is a hormone metabolic process; is a signaling receptor ligand precursor processing
Child terms with annotated genes: angiotensin maturation (13); patched ligand maturation (1); insulin processing (11); enkephalin processing (3); islet amyloid polypeptide processing (1); endothelin maturation (1); epidermal growth factor receptor ligand maturation (2)
Aspect: biological process
Evidence codes: IBA biological aspect of ancestor; IDA direct assay; IEA electronic annotation; IMP mutant phenotype; ISO sequence orthology; ISS sequence or structural similarity; TAS traceable author statement

Genes annotated directly (13):
- Pcsk1 (proprotein convertase subtilisin/kexin type 1): involved in, IDA PMID:8262946; IDA PMID:9242664; IBA; ISO; 1 more
- Pcsk5 (proprotein convertase subtilisin/kexin type 5): involved in, IDA PMID:18519639; IDA PMID:8468318; IDA PMID:9242664; IBA; 1 more
- Ece2 (endothelin converting enzyme 2): involved in, IEA
- Corin (corin, serine peptidase): involved in, IMP PMID:11884416; IMP PMID:15637153; IMP PMID:22437503; IEA; 1 more
- Furin (furin, paired basic amino acid cleaving enzyme): involved in, IBA; IEA; ISO
- Eef1ece2 (Eef1akmt4-endothelin converting enzyme 2 readthrough): involved in, ISS
- Pcsk2 (proprotein convertase subtilisin/kexin type 2): acts upstream of or within, IMP PMID:12859669 | involved in, IDA PMID:17467653; IDA PMID:9242664; IBA; ISO; 1 more
- Scg5 (secretogranin V): involved in, IDA PMID:10089884
- Pcsk4 (proprotein convertase subtilisin/kexin type 4): involved in, IBA
- Pcsk1n (proprotein convertase subtilisin/kexin type 1 inhibitor): acts upstream of or within, IDA PMID:10632593 | involved in, IEA; IBA
- Ece1 (endothelin converting enzyme 1): acts upstream of or within, ISS PMID:8062389 | involved in, IBA; IEA; ISO
- Pcsk6 (proprotein convertase subtilisin/kexin type 6): involved in, IBA; IEA; ISO
- Chst8 (carbohydrate sulfotransferase 8): acts upstream of or within, TAS PMID:10988300

Further genes annotated to more specific terms (26):
- Disp1 (dispatched RND transporter family member 1)
- Prcp (prolylcarboxypeptidase (angiotensinase C))
- Atp6ap2 (ATPase, H+ transporting, lysosomal accessory protein 2)
- Adam10 (a disintegrin and metallopeptidase domain 10)
- Ctsl (cathepsin L)
- P4hb (prolyl 4-hydroxylase, beta polypeptide)
- Ace2 (angiotensin converting enzyme 2)
- Cpa3 (carboxypeptidase A3, mast cell)
- Ace (angiotensin I converting enzyme)
- Mep1a (meprin 1 alpha)
- Enpep (glutamyl aminopeptidase)
- Yipf5 (Yip1 domain family, member 5)
- Cpe (carboxypeptidase E)
- Ren2 (renin 2 tandem duplication of Ren1)
- Ins2 (insulin II)
- Prep (prolyl endopeptidase)
- Ren1 (renin 1 structural)
- Anpep (alanyl aminopeptidase, membrane)
- Ero1b (endoplasmic reticulum oxidoreductase 1 beta)
- Hsp90b1 (heat shock protein 90, beta (Grp94), member 1)
- Lvrn (laeverin)
- Mme (membrane metallo endopeptidase)
- Ace3 (angiotensin I converting enzyme 3)
- Slc30a5 (solute carrier family 30 (zinc transporter), member 5)
- Hid1 (HID1 domain containing)
- Slc30a8 (solute carrier family 30 (zinc transporter), member 8)
